Seminal_vesicle (part 2 of 4)
Homo sapiens, Enrichr library Jensen TISSUES

Set type: genes or proteins expressed in a tissue or cell type
Resource: http://tissues.jensenlab.org/

Genes, continued:
ECHDC3, ECHS1, ECI1, ECI2, ECM1, ECM2, ECPAS, ECRG4, ECSIT, ECT2L, EDA, EDAR, EDARADD, EDC3, EDC4, EDDM3B, EDEM1, EDEM2, EDEM3, EDF1, EDIL3, EDN1, EDN2, EDNRA, EDNRB,
EDRF1, EEA1, EED, EEF1A1, EEF1A2, EEF1AKMT1, EEF1AKMT2, EEF1AKMT3, EEF1B2, EEF1D, EEF1E1, EEF2, EEFSEC, EEIG2, EFCAB10, EFCAB12, EFCAB13, EFCAB14, EFCAB3, EFCAB5, EFCAB6, EFCAB7, EFCAB8, EFCC1, EFHC1,
EFHC2, EFL1, EFNA1, EFNA2, EFNA4, EFNA5, EFNB1, EFNB2, EFR3A, EFS, EFTUD2, EGF, EGFL7, EGFR, EGLN1, EGLN3, EGR1, EGR3, EGR4, EHBP1, EHF, EHHADH, EI24, EID2, EID2B,
EIF1, EIF1AD, EIF1AX, EIF1AY, EIF1B, EIF2AK1, EIF2AK2, EIF2AK3, EIF2AK4, EIF2B1, EIF2B2, EIF2B3, EIF2B4, EIF2B5, EIF2D, EIF2S1, EIF2S2, EIF2S3, EIF3A, EIF3B, EIF3C, EIF3CL, EIF3D, EIF3E, EIF3F,
EIF3G, EIF3H, EIF3I, EIF3J, EIF3K, EIF3M, EIF4A2, EIF4A3, EIF4B, EIF4E, EIF4E2, EIF4E3, EIF4EBP1, EIF4EBP2, EIF4EBP3, EIF4ENIF1, EIF4G1, EIF4G2, EIF4G3, EIF4H, EIF5, EIF5A, EIF5A2, EIF5B, EIPR1,
ELAC2, ELAVL1, ELF1, ELF2, ELF3, ELF4, ELFN2, ELK1, ELK3, ELK4, ELL2, ELL3, ELMO2, ELMO3, ELMOD1, ELMOD2, ELMOD3, ELOA2, ELOA3BP, ELOA3P, ELOF1, ELOVL1, ELOVL2, ELOVL3, ELOVL5,
ELOVL6, ELP2, ELP3, ELP4, ELP5, ELSPBP1, EMB, EMC1, EMC2, EMC3, EMC4, EMC7, EMC8, EMD, EME1, EME2, EMID1, EMILIN2, EMILIN3, EML2, EML4, EML5, EMP1, EMP2, EMSY,
EMX2, EN1, EN2, ENAH, ENAM, ENC1, ENDOD1, ENDOG, ENG, ENGASE, ENHO, ENKD1, ENKUR, ENO1, ENO2, ENO3, ENO4, ENOPH1, ENOSF1, ENOX1, ENOX2, ENPEP, ENPP1, ENPP2, ENPP3,
ENPP4, ENPP5, ENPP7, ENSA, ENTHD1, ENTPD1, ENTPD2, ENTPD4, ENTPD5, ENTPD6, ENTPD7, ENTPD8, ENTR1, ENTREP1, ENTREP2, ENTREP3, ENY2, EOGT, EOLA1, EOMES, EP300, EP400, EPAS1, EPB41L1, EPB41L2,
EPB41L4A, EPB41L4B, EPC2, EPCAM, EPCIP, EPG5, EPGN, EPHA1, EPHA10, EPHA3, EPHA6, EPHA7, EPHA8, EPHB2, EPHB3, EPHB4, EPHX1, EPHX2, EPHX3, EPHX4, EPN3, EPO, EPRS1, EPS15, EPS15L1,
EPS8, EPS8L1, EPS8L2, EPS8L3, EPSTI1, EPYC, ERAL1, ERAP1, ERAP2, ERBB2, ERBB3, ERBB4, ERBIN, ERC1, ERC2, ERCC1, ERCC2, ERCC3, ERCC4, ERCC5, ERCC6L, ERCC6L2, EREG, ERG, ERG28,
ERGIC1, ERGIC3, ERH, ERI1, ERI2, ERICH1, ERICH2, ERICH4, ERICH5, ERICH6B, ERLEC1, ERLIN1, ERLIN2, ERMAP, ERMARD, ERN1, ERN2, ERO1A, ERO1B, ERP29, ERP44, ERRFI1, ERVFRD-1, ESAM, ESCO1,
ESF1, ESM1, ESPL1, ESPN, ESR2, ESRP1, ESRP2, ESS2, ESYT1, ESYT2, ETAA1, ETF1, ETFA, ETFB, ETFBKMT, ETFDH, ETHE1, ETNK1, ETNK2, ETV5, ETV6, EVA1C, EVC, EVC2, EVI2B,
EVI5, EVI5L, EVL, EVPL, EVX2, EWSR1, EXD1, EXD2, EXD3, EXO5, EXOC1, EXOC2, EXOC3-AS1, EXOC3L1, EXOC3L2, EXOC3L4, EXOC4, EXOC5, EXOC6, EXOC6B, EXOC7, EXOC8, EXOG, EXOSC1, EXOSC10,
EXOSC2, EXOSC3, EXOSC4, EXOSC7, EXOSC8, EXOSC9, EXT1, EXTL1, EXTL2, EXTL3, EYA2, EYA4, EYS, EZR, F11R, F13B, F2, F2R, F2RL1, F2Z313, F2Z352, F2Z353, F3, F5H2M6, F5H5A5,
F5H898, F6X152, F7, F8, F8A2, F8WER4, FAABTP, FAAH, FAAH2, FAAP100, FAAP20, FAAP24, FABP12, FABP4, FADD, FADS1, FADS2, FADS6, FAF1, FAH, FAHD1, FAHD2A, FAHD2B, FAIM, FAM107A,
FAM107B, FAM110A, FAM110B, FAM110C, FAM110D, FAM111A, FAM114A2, FAM117A, FAM120A, FAM120AOS, FAM120B, FAM120C, FAM131A, FAM131B, FAM135A, FAM135B, FAM13A, FAM13C, FAM149A, FAM149B1, FAM151B, FAM153A, FAM153B, FAM153CP, FAM156A,
FAM161B, FAM163A, FAM167A, FAM167A-AS1, FAM167B, FAM168A, FAM169A, FAM169BP, FAM170A, FAM170B, FAM171A1, FAM171A2, FAM171B, FAM174A, FAM174B, FAM174C, FAM177A1, FAM178B, FAM180B, FAM182B, FAM184B, FAM185A, FAM186A, FAM186B, FAM187B,
FAM193A, FAM193B, FAM194C, FAM199X, FAM204A, FAM209A, FAM20A, FAM20B, FAM216A, FAM216B, FAM217A, FAM217B, FAM219A, FAM21D, FAM221A, FAM221B, FAM222A, FAM222B, FAM227A, FAM227B, FAM229B, FAM234B, FAM241A, FAM241B, FAM25G,
FAM27B, FAM27C, FAM32A, FAM3A, FAM3B, FAM3C, FAM3D, FAM43A, FAM47B, FAM47E, FAM53A, FAM53B, FAM53C, FAM78A, FAM78B, FAM81A, FAM89A, FAM89B, FAM91A1, FAM9A, FAM9B, FAM9C, FAN1, FANCB, FANCC,
FANCD2, FANCE, FANCG, FANCI, FANCL, FANK1, FAP, FAR1, FAR2, FARP2, FARS2, FARSA, FARSB, FAS, FASLG, FASN, FASTK, FASTKD1, FASTKD3, FASTKD5, FAT1, FAT2, FAT3, FAT4, FAU,
FAXC, FAXDC2, FBF1, FBH1, FBLIM1, FBLN7, FBN1, FBP1, FBP2, FBXL14, FBXL16, FBXL17, FBXL20, FBXL4, FBXL8, FBXO10, FBXO24, FBXO31, FBXO33, FBXO34, FBXO38, FBXO43, FBXO44, FBXO45, FBXO5,
FBXO6, FBXO7, FBXO8, FBXW10, FBXW10B, FBXW12, FBXW5, FBXW7, FBXW8, FBXW9, FCAR, FCER2, FCF1, FCGBP, FCGR3A, FCGRT, FCHO1, FCHO2, FCHSD1, FCHSD2, FCMR, FCN3, FCRL2, FCRL5, FCRLA,
FCSK, FDCSP, FDFT1, FDPS, FDX1, FDXR, FECH, FEM1B, FEM1C, FEN1, FER, FER1L6, FERMT1, FERMT2, FERRY3, FETUB, FEZ1, FEZ2, FFAR3, FFAR4, FGB, FGD1, FGD3, FGD4, FGD5,
FGD6, FGF1, FGF10, FGF19, FGF2, FGF3, FGF5, FGF7, FGF9, FGFBP2, FGFR1, FGFR1OP2, FGFR2, FGFR4, FGFRL1, FGL1, FGL2, FGR, FH, FHDC1, FHIP1A, FHIP1B, FHIP2A, FHIP2B, FHIT,
FHL2, FHL5, FHOD3, FIBCD1, FIBIN, FIBP, FICD, FIG4, FIGN, FIGNL1, FILIP1L, FIP1L1, FIRRM, FIS1, FITM1, FJX1, FKBP10, FKBP11, FKBP14, FKBP15, FKBP1A, FKBP1B, FKBP1C, FKBP2, FKBP3,
FKBP4, FKBP5, FKBP7, FKBP8, FKBP9, FKSG49, FKTN, FLACC1, FLAD1, FLCN, FLG2, FLII, FLJ22184, FLNA, FLNB, FLOT2, FLRT1, FLRT3, FLT1, FLT3, FLT3LG, FLVCR1, FLVCR2, FLYWCH1, FLYWCH2,
FMC1, FMNL2, FMNL3, FMO1, FMO2, FMO3, FMO4, FMO5, FMR1, FMR1NB, FN1, FN3K, FN3KRP, FNBP4, FNDC1, FNDC11, FNDC3A, FNDC3B, FNDC4, FNDC5, FNDC7, FNDC9, FNIP1, FNIP2, FNTA,
FOCAD, FOSB, FOSL1, FOSL2, FOXA3, FOXC1, FOXD3, FOXD4, FOXD4L1, FOXD4L3, FOXD4L4, FOXD4L5, FOXD4L6, FOXK2, FOXM1, FOXN1, FOXN3, FOXO1, FOXO3, FOXP1, FOXP2, FOXP4, FOXQ1, FOXRED2, FOXS1,
FPGS, FRAS1, FRAT1, FRAT2, FREM2, FRG2, FRG2B, FRG2C, FRK, FRMD1, FRMD4A, FRMD4B, FRMD5, FRMD6, FRMD7, FRMD8, FRMPD1, FRMPD2, FRMPD4, FRRS1, FRS2, FRS3, FRY, FRYL, FSAF1,
FSD1L, FSD2, FSIP1, FSIP2, FST, FSTL3, FSTL4, FSTL5, FTCD, FTH1, FTMT, FTO, FTSJ1, FTSJ3, FUBP1, FUBP3, FUCA1, FUCA2, FUNDC1, FUNDC2, FUOM, FUS, FUT2, FUT3, FUT4,
FUT5, FUT6, FUT8, FUZ, FXN, FXR1, FXR2, FXYD2, FXYD3, FXYD5, FXYD6, FXYD7, FYB1, FYB2, FYCO1, FYN, FZD1, FZD10, FZD2, FZD3, FZD4, FZD6, FZD8, G3BP1, G3BP2,
G5E942, G5E958, G6PD, GAA, GAB2, GAB4, GABARAPL3, GABBR2, GABPA, GABPB1, GABPB2, GABRA2, GABRA4, GABRA6, GABRB1, GABRB2, GABRD, GABRE, GABRG3, GABRP, GABRQ, GABRR2, GAD2, GADD45B, GADD45GIP1,
GADL1, GAK, GAL, GAL3ST1, GAL3ST4, GALE, GALK1, GALK2, GALM, GALNS, GALNT1, GALNT10, GALNT11, GALNT12, GALNT14, GALNT15, GALNT16, GALNT18, GALNT2, GALNT3, GALNT5, GALNT6, GALNT7, GALNT8, GALNTL5,
GALP, GALR2, GALT, GANAB, GANC, GAPDH, GAPT, GAPVD1, GAR1, GAREM1, GARIN1B, GARIN2, GARIN3, GARIN4, GARIN5A, GARIN5B, GARIN6, GARNL3, GARS1, GART, GAS1, GAS2L2, GAS6, GASK1A, GASK1B,
GATA1, GATA2, GATA3, GATA4, GATA6, GATAD1, GATAD2A, GATAD2B, GATB, GATC, GATD1, GATM, GBA1, GBA2, GBE1, GBF1, GBGT1, GBP2, GBP3, GBP4, GBP5, GBP7, GC, GCA, GCAT,
GCC1, GCC2, GCDH, GCG, GCH1, GCK, GCKR, GCLC, GCLM, GCM2, GCN1, GCNT1, GCNT2, GCNT3, GCNT4, GCNT7, GCSAML, GCSH, GDA, GDAP1, GDF10, GDF15, GDF5, GDF6, GDI1,
GDI2, GDPD2, GDPD3, GEMIN2, GEMIN5, GEMIN6, GEMIN8, GEN1, GET1, GET3, GET4, GFER, GFI1, GFI1B, GFM1, GFM2, GFOD1, GFOD2, GFPT2, GFRA2, GFRA3, GFRAL, GGA1, GGA2, GGA3,
GGACT, GGCT, GGCX, GGH, GGN, GGNBP1, GGNBP2, GGT1, GGT2P, GGT6, GGT7, GGTLC1, GGTLC2, GGTLC3, GHDC, GHITM, GHSR, GID4, GID8, GIGYF1, GIGYF2, GIMAP1, GIMAP2, GIMAP4, GIMAP5,
GIMAP6, GIMAP7, GIMAP8, GINM1, GINS1, GINS2, GINS4, GIP, GIPC1, GIPC2, GIPC3, GIPR, GIT1, GIT2, GJA1, GJA4, GJA5, GJA9, GJB1, GJB2, GJB6, GJC3, GJD4, GK5, GKAP1,
GLA, GLB1, GLB1L2, GLB1L3, GLCCI1, GLCE, GLDC, GLDN, GLE1, GLG1, GLI1, GLI2, GLIPR1, GLIPR1L2, GLIPR2, GLIS1, GLIS3, GLMN, GLO1, GLOD4, GLOD5, GLP2R, GLRA1, GLRA2, GLRA4,
GLRB, GLRX, GLRX2, GLRX3, GLS, GLS2, GLT1D1, GLT6D1, GLT8D1, GLT8D2, GLTP, GLUD1, GLUD2, GLUL, GLYATL2, GLYATL3, GLYCTK, GLYR1, GM2A, GMCL1, GMDS, GMEB1, GMEB2, GMFB, GMFG,
GMIP, GMNN, GMPPA, GMPPB, GMPR, GMPR2, GNA11, GNA12, GNA13, GNA14, GNA15, GNAI1, GNAI3, GNAL, GNAO1, GNAQ, GNAS, GNAT2, GNAZ, GNB1, GNB1L, GNB2, GNB3, GNB4, GNB5,
GNE, GNG12, GNG2, GNG5, GNG5B, GNL3, GNL3L, GNMT, GNPDA1, GNPDA2, GNPTAB, GNPTG, GNRH1, GNRH2, GNS, GOLGA1, GOLGA2, GOLGA3, GOLGA4, GOLGA5, GOLGA6A, GOLGA6B, GOLGA6C, GOLGA6D, GOLGA6L2,
GOLGA8N, GOLGA8O, GOLGA8Q, GOLGA8R, GOLGB1, GOLIM4, GOLM1, GOLM2, GOLPH3, GOLPH3L, GOLT1B, GON4L, GON7, GOPC, GORAB, GORASP1, GORASP2, GOSR1, GOSR2, GOT1L1, GOT2, GP6, GPALPP1, GPAM, GPAT3,
GPAT4, GPATCH1, GPATCH11, GPATCH2, GPATCH2L, GPATCH4, GPATCH8, GPBAR1, GPBP1, GPBP1L1, GPC1, GPC2, GPC3, GPC4, GPC6, GPCPD1, GPD1, GPD2, GPER1, GPHN, GPI, GPKOW, GPLD1, GPM6B, GPN3,
GPR101, GPR107, GPR108, GPR132, GPR135, GPR137B, GPR137C, GPR139, GPR143, GPR150, GPR152, GPR153, GPR156, GPR157, GPR158, GPR161, GPR173, GPR174, GPR176, GPR180, GPR183, GPR19, GPR21, GPR22, GPR27,
GPR3, GPR31, GPR34, GPR4, GPR45, GPR50, GPR61, GPR63, GPR78, GPR82, GPR84, GPR88, GPRASP1, GPRASP2, GPRC5A, GPRC5B, GPRC5C, GPRIN1, GPRIN2, GPRIN3, GPSM1, GPSM2, GPT, GPT2, GPX1,
GPX4, GPX7, GPX8, GRAMD1A, GRAMD1B, GRAMD2A, GRAMD2B, GRAMD4, GRAP, GRAPL, GRB10, GRB14, GRB2, GRB7, GREB1, GREB1L, GREM1, GREM2, GRHL1, GRHPR, GRIA2, GRIA3, GRID2, GRID2IP, GRIK1,
GRIK1-AS2, GRIK2, GRIN2A, GRIN2C, GRIN2D, GRINA, GRIP1, GRIPAP1, GRK2, GRK3, GRK5, GRK6, GRM1, GRM4, GRM5, GRM7, GRN, GRP, GRPEL1, GRPEL2, GRSF1, GRTP1, GRWD1, GRXCR1, GSAP,
GSC2, GSDMA, GSDMB, GSDMD, GSDME, GSG1L, GSK3A, GSK3B, GSKIP, GSPT1, GSPT2, GSR, GSTA1, GSTA2, GSTA3, GSTA4, GSTA5, GSTCD, GSTK1, GSTM1, GSTM2, GSTM3, GSTM4, GSTM5, GSTO1,
GSTO2, GSTP1, GSTT1, GSTT2B, GSTZ1, GSX1, GTF2A1, GTF2B, GTF2E1, GTF2E2, GTF2F1, GTF2F2, GTF2H1, GTF2H3, GTF2I, GTF2IRD1, GTF3A, GTF3C1, GTF3C6, GTPBP1, GTPBP10, GTPBP2, GTPBP3, GTPBP4, GTPBP8,
GTSF1, GUCA1B, GUCY1A1, GUCY1A2, GUCY1B1, GUCY2C, GUCY2F, GUF1, GUK1, GUSB, GYG1, GYG2, GYPC, GYS1, GZMA, H0Y5Z1, H0Y6H1, H0Y6Q5, H1-0, H1-1, H1-10, H1-2, H1-3, H1-4, H1-5,
H1-8, H2AC1, H2AC12, H2AC14, H2AC17, H2AC19, H2AC20, H2AC21, H2AC25, H2AC6, H2AC7, H2AC8, H2AP, H2AX, H2AZ1, H2BC1, H2BC11, H2BC12, H2BC13, H2BC14, H2BC15, H2BC17, H2BC18, H2BC21, H2BC26,
H2BC3, H2BC5, H2BC7, H2BC9, H2BW1, H2BW2, H3-3A, H3-4, H3-5, H3BQZ7, H3C10, H3C15, H4C13, H4C7, H7BYR5, H7C4H0, HACD1, HACD2, HACD3, HACL1, HADH, HADHA, HADHB, HAGH, HAL,
HAND1, HAND2, HAO2, HAP1, HAPLN3, HAPLN4, HARBI1, HARS1, HARS2, HASPIN, HAT1, HAUS1, HAUS2, HAUS3, HAUS4, HAUS5, HAUS6, HAUS7, HAUS8, HBA1, HBP1, HBS1L, HCAR2, HCCS, HCFC1,
HCFC1R1, HCFC2, HCN1, HCRT, HDAC1, HDAC10, HDAC2, HDAC3, HDAC4, HDAC5, HDAC6, HDAC8, HDAC9, HDC, HDDC2, HDDC3, HDGF, HDGFL2, HDGFL3, HDHD2, HDHD3, HDHD5, HDLBP, HDX, HEATR1,
HEATR3, HEATR5B, HEATR9, HEBP1, HEBP2, HECA, HECTD1, HECTD2, HECTD3, HECTD4, HECW1, HECW2, HELQ, HELT, HELZ, HEMK1, HEMK2, HENMT1, HEPH, HEPN1, HERC2, HERC3, HERPUD1, HERPUD2, HES2,
HES3, HESX1, HEXA, HEXB, HEXD, HEXIM1, HEXIM2, HEY2, HFE, HFM1, HGF, HGH1, HGSNAT, HHAT, HHIP, HHIPL2, HHLA2, HIBADH, HIBCH, HIC2, HID1, HIF1A, HIF1AN, HIF3A, HIGD1B,
HIGD2A, HIGD2B, HIKESHI, HILPDA, HINFP, HINT1, HINT2, HINT3, HIP1, HIP1R, HIPK2, HIPK3, HIRIP3, HIVEP1, HIVEP3, HJURP, HJV, HK1, HK2, HK3, HKDC1, HLCS, HLX, HM13, HMCES,
HMCN2, HMG20A, HMGA2, HMGB1, HMGB2, HMGCL, HMGCLL1, HMGCR, HMGCS1, HMGCS2, HMGN1, HMGN2, HMGN3, HMGN5, HMGXB4, HMMR, HMOX1, HMOX2, HMX2, HNF1B, HNF4A, HNF4G, HNMT, HNRNPA0, HNRNPA2B1,
HNRNPA3, HNRNPAB, HNRNPC, HNRNPD, HNRNPDL, HNRNPF, HNRNPH1, HNRNPK, HNRNPL, HNRNPLL, HNRNPM, HNRNPR, HNRNPU, HNRNPUL1, HNRNPUL2, HOGA1, HOMER2, HOMEZ, HOOK2, HOOK3, HOXA1, HOXA4, HOXA5, HOXA6, HOXA9,
HOXB3, HOXB6, HOXB9, HOXC10, HOXC11, HOXC5, HOXC8, HP1BP3, HPCA, HPCAL1, HPDL, HPF1, HPGDS, HPN, HPRT1, HPS1, HPS3, HPS4, HPS6, HPSE, HPSE2, HRAS, HRH4, HRNR, HROB,
HS1BP3, HS2ST1, HS3ST2, HS6ST1, HS6ST3, HSBP1, HSBP1L1, HSCB, HSD11B1, HSD17B10, HSD17B11, HSD17B12, HSD17B14, HSD17B3, HSD17B4, HSD17B6, HSD17B7, HSDL2, HSDL2-AS1, HSF1, HSP90B1, HSPA12B, HSPA13, HSPA14, HSPA2,
HSPA4, HSPA5, HSPA6, HSPA8, HSPA9, HSPB1, HSPB2, HSPB8, HSPBAP1, HSPBP1, HSPE1, HSPG2, HSPH1, HTATIP2, HTATSF1, HTR1A, HTR1D, HTR1E, HTR1F, HTR2B, HTR2C, HTR3B, HTR4, HTR5A, HTR7,
HTRA1, HTRA2, HTRA3, HTT, HUNK, HUS1, HUWE1, HYAL1, HYAL4, HYCC1, HYCC2, HYI, HYLS1, HYOU1, HYPK, I3L0A6, I3L0F6, I3L0H9, I3L2F9, IARS1, IARS2, IBA57-DT, IBTK, ICA1L, ICAM1,
ICAM5, ICE1, ICE2, ICMT, ICOS, ICOSLG, ID1, ID2, ID4, IDE, IDH1, IDH2, IDH3A, IDH3B, IDH3G, IDI1, IDI2, IDNK, IDO1, IDUA, IER3IP1, IER5, IFFO2, IFI16, IFI30,
IFI44, IFI44L, IFI6, IFIH1, IFIT1, IFIT3, IFIT5, IFITM1, IFITM5, IFNA1, IFNA10, IFNA13, IFNA14, IFNA16, IFNA17, IFNA2, IFNA21, IFNA4, IFNA5, IFNA6, IFNA7, IFNA8, IFNAR1, IFNB1, IFNE,
IFNG, IFNGR1, IFNGR2, IFNLR1, IFRD1, IFT122, IFT140, IFT20, IFT22, IFT25, IFT27, IFT38, IFT54, IFT56, IFT57, IFT70A, IFT70B, IFT74, IFT80, IFT81, IFT88, IFTAP, IGBP1, IGDCC3, IGDCC4,
IGF1, IGF1R, IGF2BP2, IGF2BP2-AS1, IGF2BP3, IGFALS, IGFBP3, IGFBP5, IGFBP7, IGFL2, IGFL3, IGFLR1, IGSF1, IGSF10, IGSF21, IGSF22, IGSF3, IGSF6, IGSF8, IGSF9, IGSF9B, IHH, IK, IKBIP, IKBKB,
IKBKE, IKBKE-AS1, IKBKG, IKZF2, IKZF3, IKZF4, IKZF5, IL10, IL10RB, IL11RA, IL12A, IL12RB2, IL13, IL13RA1, IL15, IL15RA, IL17C, IL17RA, IL17RB, IL17RC, IL17RD, IL18, IL18BP, IL18R1, IL1A,
IL1R1, IL1R2, IL1RAP, IL1RAPL1, IL1RAPL2, IL2, IL20RA, IL20RB, IL21R, IL22RA2, IL23A, IL25, IL32, IL33R, IL36A, IL36B, IL36R, IL36RN, IL37, IL3RA, IL40, IL4R, IL5RA, IL6ST, IL7,
IL7R, IL9R, ILDR1, ILDR2, ILF2, ILF3, ILK, ILKAP, ILRUN, IMMP2L, IMMT, IMPA1, IMPACT, IMPDH1, IMPDH2, INA, INAVA, INCA1, INF2, ING1, ING2, ING4, ING5, INHBA, INHBB,
INKA1, INKA2, INO80C, INO80D, INO80E, INPP1, INPP4A, INPP4B, INPP5A, INPP5B, INPPL1, INSIG2, INSM2, INSR, INSRR, INSYN1, INSYN2B, INTS1, INTS10, INTS11, INTS12, INTS13, INTS14, INTS4, INTS5,
INTS6, INTS6L, INTS8, INTU, IP6K1, IP6K2, IP6K3, IPCEF1, IPMK, IPO13, IPO4, IPO5, IPO7, IPO8, IPPK, IQCB1, IQCC, IQCE, IQCH, IQCJ, IQCK, IQGAP1, IQGAP2, IQGAP3, IQSEC1,
IQSEC2, IQUB, IRAG1, IRAK1, IRAK1BP1, IRAK2, IRAK3, IRAK4, IREB2, IRF1, IRF2, IRF2BP1, IRF2BP2, IRF3, IRF4, IRF7, IRF8, IRF9, IRGQ, IRS1, IRS2, IRX1, IRX2, IRX6, ISCA2,
ISCU, ISG15, ISG20L2, ISL1, ISLR, ISM1, ISOC2, IST1, ISX, ISY1, ISYNA1, ITCH, ITFG1, ITFG2, ITGA1, ITGA11, ITGA2, ITGA2B, ITGA3, ITGA6, ITGAE, ITGAV, ITGB1, ITGB3BP, ITGB4,
ITGB5, ITGB6, ITGB7, ITGB8, ITGBL1, ITIH1, ITIH3, ITIH5, ITIH6, ITLN1, ITLN2, ITM2B, ITPA, ITPKC, ITPR1, ITPR3, ITPRID1, ITPRIP, ITPRIPL1, IVD, IVL, IVNS1ABP, IWS1, IZUMO2, IZUMO3,
IZUMO4, JADE1, JADE3, JAG1, JAG2, JAK1, JAK2, JAKMIP2, JAKMIP3, JAML, JARID2, JAZF1, JCAD, JDP2, JHY, JKAMP, JMJD1C, JMJD4, JMJD6, JMY, JOSD1, JPH1, JPH2, JPH3, JPT1,
JPT2, JRKL, JSRP1, JTB, JUNB, JUND, JUP, KALRN, KANK1, KANK2, KANK3, KANK4, KANSL1, KANSL1L, KANSL2, KANSL3, KARS1, KASH5, KAT14, KAT2A, KAT2B, KAT5, KAT6A, KAT6B, KAT7,
KATNA1, KATNAL1, KATNAL2, KATNB1, KATNBL1, KATNIP, KAZALD1, KAZN, KBTBD11, KBTBD12, KBTBD13, KBTBD2, KBTBD4, KBTBD6, KBTBD7, KBTBD8, KCMF1, KCNA1, KCNA10, KCNA2, KCNA4, KCNA5, KCNA6, KCNAB1, KCNAB2,
KCNB1, KCNC1, KCNC2, KCNC3, KCNC4, KCND3, KCNE3, KCNE4, KCNE5, KCNF1, KCNG1, KCNG2, KCNH2, KCNH3, KCNH6, KCNIP1, KCNIP4, KCNJ10, KCNJ12, KCNJ13, KCNJ15, KCNJ16, KCNJ2, KCNJ5, KCNJ5-AS1,
KCNJ6, KCNJ8, KCNK1, KCNK16, KCNK6, KCNMA1, KCNMB1, KCNMB2, KCNMB3, KCNN2, KCNN3, KCNN4, KCNQ1, KCNQ3, KCNQ5, KCNRG, KCNS2, KCNS3, KCTD10, KCTD11, KCTD13, KCTD14, KCTD16, KCTD18, KCTD19,
KCTD20, KCTD3, KCTD4, KCTD6, KCTD9, KDELR1, KDELR2, KDF1, KDM1A, KDM2A, KDM3B, KDM4A, KDM4E, KDM5A, KDM5B, KDM5D, KDM6A, KDM6B, KDM7A, KDM8, KDSR, KEAP1, KEL, KERA, KGD4,
KHDC3L, KHDC4, KHDRBS1, KHDRBS3, KHK, KHSRP, KIAA0087, KIAA0232, KIAA0319, KIAA0319L, KIAA0513, KIAA0586, KIAA0753, KIAA0825, KIAA0930, KIAA1143, KIAA1191, KIAA1217, KIAA1328, KIAA1549, KIAA1549L, KIAA1586, KIAA1614, KIAA1671, KIAA1755,
KIAA1958, KICS2, KIDINS220, KIF11, KIF12, KIF13A, KIF13B, KIF14, KIF15, KIF16B, KIF17, KIF18A, KIF18B, KIF1B, KIF1C, KIF20A, KIF20B, KIF21A, KIF21B, KIF22, KIF23, KIF25, KIF26A, KIF26B, KIF27,
KIF2B, KIF2C, KIF3B, KIF4A, KIF4B, KIF5A, KIF5B, KIF5C, KIF6, KIF9, KIFAP3, KIFBP, KIFC1, KIFC2, KIN, KIR3DX1, KIRREL3, KIT, KITLG, KLB, KLC1, KLC2, KLC3, KLC4, KLF14,
KLF15, KLF16, KLF17, KLF2, KLF3, KLF5, KLF7, KLF9, KLHDC2, KLHDC3, KLHDC4, KLHDC7B, KLHDC8A, KLHDC8B, KLHDC9, KLHL11, KLHL13, KLHL14, KLHL15, KLHL17, KLHL18, KLHL2, KLHL20, KLHL21, KLHL23,
KLHL26, KLHL29, KLHL3, KLHL30, KLHL31, KLHL33, KLHL34, KLHL35, KLHL36, KLHL38, KLHL40, KLHL5, KLHL6, KLHL7, KLHL8, KLHL9, KLK10, KLK13, KLK14, KLK5, KLKB1, KLRB1, KLRG2, KM-PA-2, KMT2A,
KMT2D, KMT5B, KMT5C, KNG1, KNSTRN, KNTC1, KPNA1, KPNA2, KPNA3, KPNA4, KPNA5, KPNA6, KPNA7, KPNB1, KPRP, KPTN, KRABD1, KRABD2, KRABD3, KRAS, KREMEN2, KRI1, KRR1, KRT10-AS1, KRT14,
KRT15, KRT17, KRT18, KRT19, KRT222, KRT23, KRT24, KRT26, KRT31, KRT32, KRT33A, KRT33B, KRT34, KRT37, KRT38, KRT4, KRT40, KRT5, KRT7, KRT71, KRT73, KRT75, KRT76, KRT79, KRT8,
KRT80, KRT83, KRT86, KRT9, KRTAP21-3, KRTAP22-2, KRTAP23-1, KRTAP24-1, KRTAP27-1, KRTAP3-2, KRTAP3-3, KRTAP8-1, KRTCAP3, KSR1, KTI12, KTN1, KXD1, KY, KYAT1, KYAT3, L1CAM, L1TD1, L3HYPDH, L3MBTL2, L3MBTL4,
LACC1, LACTB, LACTB2, LAD1, LAGE3, LAMA1, LAMA3, LAMB2, LAMB4, LAMC1, LAMC2, LAMC3, LAMP1, LAMP2, LAMP5, LAMTOR1, LAMTOR2, LAMTOR3, LAMTOR4, LAMTOR5, LANCL1, LANCL3, LAP3, LAPTM4A, LAPTM4B,
LAPTM5, LARGE1, LARGE2, LARP4B, LARP6, LARP7, LARS1, LARS2, LAS1L, LAT, LATS1, LATS2, LAYN, LBH, LBP, LBX1, LCLAT1, LCMT1, LCMT2, LCN12, LCN8, LCNL1, LCOR, LCORL, LCP2,
LCT, LDAF1, LDAH, LDB2, LDHA, LDHAL6A, LDHB, LDHD, LDLR, LDLRAD2, LDLRAD4, LDOC1, LELP1, LEMD2, LEMD3, LENEP, LENG1, LENG9, LEO1, LEP, LEPR, LETM1, LETM2, LFNG, LGALS12,
LGALS3, LGALS3BP, LGALS8, LGALS9, LGALS9B, LGALS9C, LGALSL, LGI1, LGI3, LGI4, LGMN, LGR4, LGR5, LGR6, LGSN, LHB, LHCGR, LHFPL2, LHFPL4, LHPP, LHX5, LHX6, LIAS, LIAT1, LIF,
LIFR, LIG1, LIG3, LIG4, LILRA4, LILRB5, LIMA1, LIMCH1, LIME1, LIMK1, LIMK2, LIMS1, LIN28A, LIN54, LIN7C, LINC01545, LINC01548, LINC01549, LINC01555, LINC01556, LINC01565, LINC01588, LINC01599, LINC01600, LINC01620,
LINC02691, LINC02693, LINC02694, LINC02871, LINC02875, LINC02898, LINC02902, LINC02903, LINC02907, LINC02914, LINC02915, LINC03042, LINC03122, LINGO2, LINGO3, LINGO4, LINS1, LIPC, LIPG, LIPH, LIPI, LIPJ, LIPK, LIPT2, LITAF,
LKAAEAR1, LL0XNC01-19D8, LLGL1, LLGL2, LMAN1, LMAN1L, LMAN2, LMAN2L, LMBR1, LMBRD1, LMBRD2, LMCD1, LMF2, LMLN, LMNA, LMNB1, LMNB2, LMNTD1, LMNTD2, LMO2, LMO4, LMO7, LMOD3, LMTK1, LMX1A,
LNPEP, LNPK, LNX1, LNX2, LOC100128264, LOC100128374, LOC100131514, LOC100132247, LOC100288332, LOC100288336, LOC100288966, LOC100506127, LOC100506302, LOC100652824, LOC100653515, LOC100996378, LOC100996643, LOC101059935, LOC101060360, LOC101060440, LOC151174, LOC152586, LOC285095, LOC388813, LOC400891,
LOC728741, LOC728763, LOC729974, LOC81691, LONP1, LONP2, LONRF1, LOXL2, LPAR2, LPAR3, LPAR4, LPAR5, LPCAT1, LPCAT2, LPCAT4, LPGAT1, LPIN1, LPIN2, LPP, LRAT, LRBA, LRCH1, LRCH3, LRCH4, LRFN2,
LRFN3, LRG1, LRGUK, LRIF1, LRIG2, LRIG3, LRIT2, LRIT3, LRMDA, LRP10, LRP12, LRP2BP, LRP4, LRP5, LRP5L, LRP6, LRPAP1, LRPPRC, LRRC1, LRRC10, LRRC14, LRRC14B, LRRC15, LRRC17, LRRC18,
LRRC19, LRRC20, LRRC25, LRRC26, LRRC27, LRRC28, LRRC3, LRRC31, LRRC34, LRRC37B, LRRC38, LRRC39, LRRC3B, LRRC41, LRRC43, LRRC45, LRRC47, LRRC49, LRRC4B, LRRC4C, LRRC52, LRRC53, LRRC55, LRRC56, LRRC57,
LRRC59, LRRC61, LRRC63, LRRC66, LRRC69, LRRC7, LRRC70, LRRC72, LRRC73, LRRC74A, LRRC75A, LRRC75B, LRRC8A, LRRC8B, LRRC8C, LRRC8D, LRRC9, LRRCC1, LRRD1, LRRFIP1, LRRFIP2, LRRIQ1, LRRIQ3, LRRK1, LRRK2,
LRRN2, LRRN3, LRRN4, LRRN4CL, LRRTM1, LRSAM1, LRTM1, LRTM2, LRWD1, LSG1, LSM11, LSM12, LSM4, LSM5, LSM6, LSM7, LSMEM1, LSR, LSS, LST1, LTA4H, LTAP1, LTBP1, LTBP2, LTBP4,
LTF, LTN1, LTV1, LUC7L2, LUC7L3, LURAP1, LUZP1, LVRN, LXN, LY75-CD302, LY86, LYAR, LYG1, LYLDT1, LYPD1, LYPD2, LYPD3, LYPD6, LYPLA1, LYPLAL1, LYRM4, LYRM7, LYSMD2, LYSMD3, LYSMD4,
LYZL6, LZIC, LZTFL1, LZTS1, LZTS2, LZTS3, M1AP, M6PR, MAB21L3, MAB21L4, MACC1, MACF1, MACIR, MACO1, MACROD1, MACROD2, MACROH2A1, MACROH2A2, MAD1L1, MAD2L2, MADD, MAEA, MAEL, MAF, MAF1,
MAFG, MAG, MAGEA11, MAGEA4, MAGEB1, MAGEB16, MAGEB17, MAGEB18, MAGEB4, MAGED2, MAGEE1, MAGEE2, MAGEH1, MAGI1, MAGIX, MAGOH, MAGOHB, MAGT1, MAK, MAK16, MALL, MALRD1, MALSU1, MAMDC2, MAMDC4,
MAML1, MAML2, MAML3, MAMLD1, MAN1A1, MAN1A2, MAN1B1, MAN2A1, MAN2A2, MAN2B1, MAN2C1, MANBA, MANEA, MANF, MANSC1, MANSC4, MAOA, MAOB, MAP10, MAP1LC3B, MAP1LC3B2, MAP1S, MAP2, MAP2K1, MAP2K2,
MAP2K3, MAP2K5, MAP2K6, MAP2K7, MAP3K1, MAP3K10, MAP3K11, MAP3K12, MAP3K13, MAP3K15, MAP3K19, MAP3K2, MAP3K20, MAP3K4, MAP3K6, MAP3K7, MAP3K7CL, MAP3K8, MAP3K9, MAP4, MAP4K1, MAP4K2, MAP4K5, MAP6, MAP6D1,
MAP7, MAP7D1, MAP7D2, MAP7D3, MAP9, MAPDA, MAPK1, MAPK10, MAPK11, MAPK12, MAPK13, MAPK14, MAPK15, MAPK1IP1L, MAPK3, MAPK4, MAPK6, MAPK7, MAPK8, MAPK8IP1, MAPK8IP2, MAPK8IP3, MAPKAP1, MAPKAPK2, MAPKAPK5,
MAPKBP1, MAPRE1, MAPRE3, MAPT, MARCHF1, MARCHF10, MARCHF2, MARCHF4, MARCHF6, MARCHF7, MARCHF8, MARCKSL1, MARF1, MARK1, MARK2, MARK3, MARS1, MARVELD2, MARVELD3, MAS1, MASP1, MASP2, MAST1, MAST2, MAST3,
MAST4, MAT2A, MAT2B, MATCAP1, MATCAP2, MATK, MATN2, MATR3, MAU2, MAVS, MAX, MAZ, MB21D2, MBD1, MBD2, MBD3L1, MBD4, MBD5, MBD6, MBIP, MBNL1, MBOAT2, MBOAT7, MBTD1, MBTPS2,
MC4R, MC5R, MCAT, MCC, MCCC1, MCCC2, MCEE, MCF2, MCF2L2, MCFD2, MCHR1, MCIDAS, MCL1, MCM3AP, MCM4, MCM7, MCM9, MCMBP, MCOLN1, MCOLN2, MCOLN3, MCPH1, MCRIP1, MCRS1, MCTP1,
MCU, MDFI, MDFIC, MDGA2, MDH1, MDH1B, MDH2, MDK, MDM2, MDM4, MDN1, MDP1, ME2, MEAF6, MEAK7, MECP2, MECR, MED1, MED10, MED12, MED12L, MED15, MED16, MED18, MED19,
MED20, MED21, MED26, MED27, MED31, MED4, MED6, MED8, MED9, MEF2A, MEF2C, MEF2D, MEGF10, MEGF11, MEGF6, MEGF9, MEIOC, MEIS1, MEIS2, MELK, MEOX1, MEPCE, MEPE, MERTK, MESD,
MEST, MET, METAP1, METAP2, METRN, METRNL, METTL1, METTL13, METTL14, METTL15, METTL16, METTL17, METTL18, METTL21A, METTL21C, METTL22, METTL24, METTL25, METTL25B, METTL4, METTL5, METTL6, METTL8, METTL9, MEX3C,
MEX3D, MFAP1, MFAP3, MFAP3L, MFF, MFGE8, MFN1, MFN2, MFNG, MFSD11, MFSD12, MFSD2A, MFSD2B, MFSD6, MFSD6L, MFSD8, MGAT1, MGAT2, MGAT3, MGAT4A, MGAT4C, MGAT5, MGAT5B, MGLL, MGME1
